eosinophils, small intestine
Homo sapiens, Human Reference Atlas ASCT+B tables

Located in: Lamina propria/Gut associated lymphoid tissue (GALT)
Organ: small intestine

Protein markers (2):
ITGAM, PTGDR2
